Lymphocyte Of Large Intestine Lamina propria - Large Intestine
Homo sapiens, Enrichr library HuBMAP ASCTplusB augmented 2022

Set type: marker genes of a cell type
Resource: https://hubmapconsortium.github.io/ccf-asct-reporter/

Genes (119):
RP11-281O15.2, RP11-290L1.6, RP11-290L1.4, RP11-290P14.2, RP11-270B14.1, RP11-293B7.1, RP11-288D15.1, RP11-288H12.3, CD4, RP11-293K19.1, RP11-285M22.2, RP11-274J15.2, CD79A, RP11-274B21.2, RP11-274B21.12, RP11-288C17.3, RP11-288G3.4, RP11-282M24.1, RP11-271C24.3, RP11-288G3.3, RP11-293B20.2, RP11-293A21.2, RP11-291L22.9, RP11-272L13.2, RP11-271K11.1,
RP11-290I21.2, MS4A1, RP11-281O15.7, IL7R, RP11-272M24.2, RP11-294C11.3, RP11-274B21.4, RP11-284H12.1, RP11-281B1.2, RP11-270L13.1, RP11-286H14.4, RP11-294C11.11, CD8A, RP11-288E14.2, RP11-291O7.1, RP11-274B21.3, RP11-28O3.1, RP11-281P11.1, RP11-288K12.1, RP11-282M16.1, RP11-292B8.2, RP11-272G22.3, RP11-293D9.2, RP11-287J9.1, RP11-285A15.1,
CD19, CR2, RP11-274B21.13, RP11-286H14.2, RP11-274B21.1, RP11-286N22.8, RP11-290H9.2, RP11-291H24.1, RP11-288C17.1, RP11-289K10.1, RP11-272P10.3, CD3D, RP11-284B18.3, RP11-294C11.1, RP11-290L7.3, RP11-294C11.10, KLRK1, RP11-274B18.3, KLRB1, RP11-290O12.1, RP11-290D2.5, RP11-287F9.1, RP11-292K15.1, RP11-28P17.3, RP11-289A15.1,
RP11-291L19.1, RP11-272J7.6, RP11-274E7.1, RP11-289I10.2, FOXP3, CD3W, RP11-273P3.1, RP11-28B23.1, RP11-270M14.1, RP11-290L7.5, RP11-274E6.1, RP11-284L19.1, RP11-286B5.1, RP11-274E7.2, KIT, RP11-281O15.5, RP11-281J9.1, RP11-271K11.6, ITGAX, RP11-292I17.1, RP11-289I10.3, RP11-281H11.2, RP11-291C6.1, RP11-274B21.5, RP11-292K15.2,
RP11-293I14.2, CD7, RP11-293F5.8, CD5, RP11-272G22.1, RP11-287D1.3, CD2, RP11-272G22.2, NCAM1, RP11-286H14.1, RP11-293G6__B.8, RP11-289E15.1, RP11-290L1.7, IL2RA, RP11-270C12.3, RP11-272L13.4, RP11-271K11.5, RP11-270F18.2, RP11-283C24.2
